Organism: Homo sapiens
Source: Harmonizome dataset GO Biological Process Annotations 2015
Set type: biological process

Genes (73):
- HTT (huntingtin)
- IL1RN (interleukin 1 receptor antagonist)
- CARTPT (CART prepropeptide)
- SLC15A4 (solute carrier family 15 member 4)
- FFAR1 (free fatty acid receptor 1)
- LTBP4 (latent transforming growth factor beta binding protein 4)
- SLC15A3 (solute carrier family 15 member 3)
- TACR2 (tachykinin receptor 2)
- TAP1 (transporter 1, ATP binding cassette subfamily B member)
- LEP (leptin)
- RAB1A (RAB1A, member RAS oncogene family)
- MYO5A (myosin VA)
- PTPRN (protein tyrosine phosphatase receptor type N)
- ABCA1 (ATP binding cassette subfamily A member 1)
- RIMS2 (regulating synaptic membrane exocytosis 2)
- TAP2 (transporter 2, ATP binding cassette subfamily B member)
- EDN3 (endothelin 3)
- MC4R (melanocortin 4 receptor)
- IL6 (interleukin 6)
- SLC15A5 (solute carrier family 15 member 5)
- NEUROD1 (neuronal differentiation 1)
- SLC15A2 (solute carrier family 15 member 2)
- VIP (vasoactive intestinal peptide)
- SLC15A1 (solute carrier family 15 member 1)
- TAPBP (TAP binding protein)
- GHRL (ghrelin and obestatin prepropeptide)
- VGF (VGF nerve growth factor inducible)
- GPR119 (G protein-coupled receptor 119)
- PCLO (piccolo presynaptic cytomatrix protein)
- ABCB9 (ATP binding cassette subfamily B member 9)
- GHRHR (growth hormone releasing hormone receptor)
- PDX1 (pancreatic and duodenal homeobox 1)
- GHRH (growth hormone releasing hormone)
- NHERF1 (NHERF family PDZ scaffold protein 1)
- GAL (galanin and GMAP prepropeptide)
- CAMK2G (calcium/calmodulin dependent protein kinase II gamma)
- ANXA1 (annexin A1)
- STXBP3 (syntaxin binding protein 3)
- SMPD3 (sphingomyelin phosphodiesterase 3)
- CACNA1C (calcium voltage-gated channel subunit alpha1 C)
- ILDR2 (immunoglobulin like domain containing receptor 2)
- SMAD2 (SMAD family member 2)
- SNX19 (sorting nexin 19)
- CD209 (CD209 molecule)
- RAB11FIP2 (RAB11 family interacting protein 2)
- CYB5R4 (cytochrome b5 reductase 4)
- CDK16 (cyclin dependent kinase 16)
- FAM3B (FAM3 metabolism regulating signaling molecule B)
- CDH17 (cadherin 17)
- CPLX3 (complexin 3)
- RAB11B (RAB11B, member RAS oncogene family)
- DISP1 (dispatched RND transporter family member 1)
- FKBP1B (FKBP prolyl isomerase 1B)
- TRPV4 (transient receptor potential cation channel subfamily V member 4)
- RAB11FIP5 (RAB11 family interacting protein 5)
- MMP7 (matrix metallopeptidase 7)
- NPFF (neuropeptide FF-amide peptide precursor)
- EXOC3L1 (exocyst complex component 3 like 1)
- EIF2AK3 (eukaryotic translation initiation factor 2 alpha kinase 3)
- CLEC4M (C-type lectin domain family 4 member M)
- SLC30A8 (solute carrier family 30 member 8)
- SLC18A2 (solute carrier family 18 member A2)
- CPLX1 (complexin 1)
- HNF1B (HNF1 homeobox B)
- SLC22A8 (solute carrier family 22 member 8)
- EDN1 (endothelin 1)
- CRHR1 (corticotropin releasing hormone receptor 1)
- ACVR2B (activin A receptor type 2B)
- UBE2Q1 (ubiquitin conjugating enzyme E2 Q1)
- MAFA (MAF bZIP transcription factor A)
- RAPGEF4 (Rap guanine nucleotide exchange factor 4)
- GHSR (growth hormone secretagogue receptor)
- AQP1 (aquaporin 1 (Colton blood group))

Gene set: peptide transport
The directed movement of peptides, compounds of two or more amino acids where the alpha carboxyl group of one is bound to the alpha amino group of another, into, out of or within a cell, or between cells, by means of some agent such as a transporter or pore. (Gene Ontology, GO_0015833)
Link: http://amigo.geneontology.org/amigo/term/GO:0015833
